B3GALT6 (Homo sapiens): relations recorded in curated interaction databases

B3GALT6 interacts with ATP2A3 (BioGRID) [PMID 33961781]; CLEC16A (BioGRID) [PMID 36538041]; CYP2C18 (BioGRID) [PMID 33961781]; EIF2B5 (BioGRID) [PMID 33961781]; HADHA (BioGRID) [PMID 33961781]; IFITM1 (BioGRID) [PMID 34709727]; KCNA10 (IntAct/BioGRID) [PMID 28514442, 33961781]; KCNA2 (BioGRID) [PMID 33961781]; MCPH1 (BioGRID) [PMID 29150431]; PBXIP1 (BioGRID) [PMID 33961781]; PEX19 (IntAct/BioGRID) [PMID 26186194, 28514442, 33961781]; RAF1 (BioGRID) [PMID 36244648]; REEP5 (BioGRID) [PMID 34079125]; SAAL1 (BioGRID) [PMID 33961781]; SCN3B (IntAct/BioGRID) [PMID 28514442, 33961781]; SPPL2B (BioGRID) [PMID 33961781]; SYNE4 (IntAct/BioGRID) [PMID 26186194, 28514442, 33961781]; TGOLN2 (BioGRID) [PMID 35696571]; UFL1 (BioGRID) [PMID 32807901]; VIRMA (BioGRID) [PMID 29507755]; XRN1 (BioGRID) [PMID 15231747]; ZRANB1 (BioGRID) [PMID 33853758, 35944360].